Propionic Acidemia
Mus musculus, PathWhiz, Enrichment Map gene sets

Identifier: PW000062
Note: members projected from human orthologs

Genes (28):
- Aox1 (aldehyde oxidase 1)
- Echs1 (enoyl Coenzyme A hydratase, short chain, 1, mitochondrial)
- Hmgcl (3-hydroxy-3-methylglutaryl-Coenzyme A lyase)
- Bckdhb (branched chain ketoacid dehydrogenase E1, beta polypeptide)
- Mccc2 (methylcrotonoyl-Coenzyme A carboxylase 2 (beta))
- Pccb (propionyl Coenzyme A carboxylase, beta polypeptide)
- Pcca (propionyl-Coenzyme A carboxylase, alpha polypeptide)
- Dld (dihydrolipoamide dehydrogenase)
- Acadm (acyl-Coenzyme A dehydrogenase, medium chain)
- Acat1 (acetyl-Coenzyme A acetyltransferase 1)
- Bckdha (branched chain ketoacid dehydrogenase E1, alpha polypeptide)
- Ivd (isovaleryl coenzyme A dehydrogenase)
- Abat (4-aminobutyrate aminotransferase)
- Oxct1 (3-oxoacid CoA transferase 1)
- Aldh2 (aldehyde dehydrogenase 2, mitochondrial)
- Hsd17b10 (hydroxysteroid (17-beta) dehydrogenase 10)
- Acad8 (acyl-Coenzyme A dehydrogenase family, member 8)
- Acads (acyl-Coenzyme A dehydrogenase, short chain)
- Hmgcs2 (3-hydroxy-3-methylglutaryl-Coenzyme A synthase 2)
- Dbt (dihydrolipoamide branched chain transacylase E2)
- Mccc1 (methylcrotonoyl-Coenzyme A carboxylase 1 (alpha))
- Acadsb (acyl-Coenzyme A dehydrogenase, short/branched chain)
- Hibadh (3-hydroxyisobutyrate dehydrogenase)
- Acaa2 (acetyl-CoA acyltransferase 2)
- Auh (AU RNA binding protein/enoyl-coenzyme A hydratase)
- Aldh6a1 (aldehyde dehydrogenase family 6, subfamily A1)
- Bcat1 (branched chain aminotransferase 1, cytosolic)
- Hibch (3-hydroxyisobutyryl-Coenzyme A hydrolase)
